GAD Gene-Disease Associations
Organism: Homo sapiens
Source: Harmonizome
Gene-disease associations curated from genetic association studies

high tnf levels is not a risk factor for venous thromboem: TNF
  disease cluster belonging to disease group other (Genetic Association Database)
chorioamnionitis; premature birth: CYP1A1, GSTT1
  disease cluster belonging to disease group reproduction (Genetic Association Database)
activated protein c resistance; blood coagulation disorders, inherited; femur head necrosis; thrombophilia: F5
  disease cluster belonging to disease group hematological (Genetic Association Database)
hemochromatosis; hepatitis c, chronic; iron overload; liver cirrhosis: HFE
  disease cluster belonging to disease group hematological (Genetic Association Database)
diabetes, type 1; celiac disease; myasthenia gravis: CD28, CTLA4, ICOS
  disease cluster belonging to disease group immune (Genetic Association Database)
cardiovascular disease; lipoproteins; triacylglycerol: ADIPOQ
  disease cluster belonging to disease group cardiovascular (Genetic Association Database)
bronchial hyperreactivity; hypersensitivity: EGFR
  disease cluster belonging to disease group unknown (Genetic Association Database)
adenocarcinoma; carcinoma, non-small-cell lung; lung neoplasms: EGFR
  disease cluster belonging to disease group cancer (Genetic Association Database)
hypertension; kidney failure, chronic: ACE, AGT, AGTR1, ITGB3
  disease cluster belonging to disease group cardiovascular (Genetic Association Database)
early occlusion of coronary by-pass: F2
  disease cluster belonging to disease group other (Genetic Association Database)
diabetes, type 1; addison's disease: HLA-DQB1, HLA-DRB1
  disease cluster belonging to disease group immune (Genetic Association Database)
bilirubin levels: G6PD, UGT1A1
  A bilirubin measurement is a quantification of bilirubin typically measured in serum. (Experimental Factor Ontology, EFO_0004570)
carcinoma, pancreatic ductal; dna damage; pancreatic neoplasms: ATM, ATR, CHEK1, CHEK2
  disease cluster belonging to disease group cancer (Genetic Association Database)
birth weight; growth disorders: GHR
  disease cluster belonging to disease group unknown (Genetic Association Database)
endometriosis; infertility, female: ALOX15, LHB, LIF
  disease cluster belonging to disease group reproduction (Genetic Association Database)
behcet syndrome; thrombophilia; thrombosis: F2, F5, MTHFR
  disease cluster belonging to disease group immune (Genetic Association Database)
blood group incompatibility; rh isoimmunization: ACKR1, RHCE
  disease cluster belonging to disease group hematological (Genetic Association Database)
complication, cardiovascular pregnancy; pregnancy complications, cardiovascular; puerperal disorders; pulmonary embolism; pulmonary embolisms; thromboembolism; venous thrombosis: F2, F5
  disease cluster belonging to disease group cardiovascular (Genetic Association Database)
brain ischemia; stroke; thrombophilia: ACE, F2, F5, MTHFR
  disease cluster belonging to disease group cardiovascular (Genetic Association Database)
albuminuria; hypertension; hypertrophy, left ventricular: TGFB1
  disease cluster belonging to disease group cardiovascular (Genetic Association Database)
arteriosclerosis; peripheral vascular diseases: F2, F5, MTHFR
  disease cluster belonging to disease group cardiovascular (Genetic Association Database)
thyroid orbitopathy: CTLA4
  disease cluster belonging to disease group other (Genetic Association Database)
carcinoma, hepatocellular; hepatitis b; liver neoplasms: CTLA4, HSPA5, PAPSS1, TP53
  disease cluster belonging to disease group cancer (Genetic Association Database)
arthritis, rheumatoid; periodontitis; rheumatoid arthritis: FCGR2A, FCGR3A, FCGR3B, IL1A, IL1B, IL1RN
  disease cluster belonging to disease group immune (Genetic Association Database)
activated protein c resistance; thrombosis: F5
  disease cluster belonging to disease group cardiovascular (Genetic Association Database)
low high-density lipoprotein cholesterol concentration: CETP
  disease cluster belonging to disease group other (Genetic Association Database)
early onset ischemic heart disease.: ACE, APOE, TGFB1
  disease cluster belonging to disease group cardiovascular (Genetic Association Database)
breast neoplasms; fibroadenoma; mammary neoplasms: ERBB2
  disease cluster belonging to disease group cancer (Genetic Association Database)
estradiol; sex hormone binding globulin: COMT, CYP19A1, ESR1, SHBG
  disease cluster belonging to disease group unknown (Genetic Association Database)
d-amphetamine response: CSNK1E
  disease cluster belonging to disease group normalvariation (Genetic Association Database)
